Organism: Mus musculus
Source: Alliance of Genome Resources curated wild-type expression
Aspect: anatomical structure

Genes expressed here (490):
- 4930447C04Rik: (TS28, RNA in situ) PMID:15703187
- Abca13: (TS27, RNA in situ) PMID:31609468; (TS28, RNA in situ) PMID:31609468
- Abca2: (TS28, RNA in situ) PMID:15226823
- Abcf1: (TS28, knock-in reporter) PMID:28542262
- Ackr3: (TS25, RNA in situ) PMID:38095299; (TS22, RNA in situ) PMID:38095299
- Actl6b: (TS27, immunohistochemistry) PMID:12368262
- Adam10: (TS28, immunohistochemistry) PMID:27224017; (TS27, immunohistochemistry) PMID:27224017
- Adam11: (TS28, RNA in situ) PMID:12088751
- Adam17: (TS28, immunohistochemistry) PMID:27224017; (TS27, immunohistochemistry) PMID:27224017
- Adamts10: (TS27, knock-in reporter) PMID:30201140
- Adamts18: (TS27, RNA in situ) PMID:27638769
- Adamts5 (ADAM metallopeptidase with thrombospondin type 1 motif 5): (TS28, knock-in reporter)
- Adcy1: (TS28, RNA in situ) PMID:15844169; (TS28, RNA in situ) PMID:17229090
- Adcy2: (TS28, RNA in situ) PMID:17229090
- Adcy3: (TS28, RNA in situ) PMID:17229090
- Adcy5: (TS28, RNA in situ) PMID:17229090
- Adcy8: (TS28, RNA in situ) PMID:15844169; (TS28, RNA in situ) PMID:17229090
- Adcy9: (TS28, RNA in situ) PMID:17229090
- Adgrb2: (TS28, knock-in reporter)
- Adgre5: (TS28, knock-in reporter)
- Adipor2: (TS28, knock-in reporter)
- Adsl: (TS28, RNA in situ) PMID:31609468
- Agrn: (TS28, RNA in situ) PMID:15226823
- Ahi1: (TS28, immunohistochemistry) PMID:20592197
- Aifm1: (TS28, immunohistochemistry) PMID:21705688
- Anapc13: (TS28, knock-in reporter) PMID:31609468
- Ap4e1: (TS27, RNA in situ) PMID:31609468
- Aph1a: (TS27, RNA in situ) PMID:31609468; (TS28, RNA in situ) PMID:31609468
- Arg1: (TS27, RNA in situ) PMID:12049781
- Arhgap23: (TS27, RNA in situ) PMID:31609468; (TS28, RNA in situ) PMID:31609468
- Arhgef25: (TS28, immunohistochemistry) PMID:21663592
- Arl6: (TS28, immunohistochemistry) PMID:20333246
- Ascl1: (TS27, RNA in situ) PMID:19618476
- Atoh7: (TS24, RNA in situ) PMID:20394734; (TS27, knock-in reporter) PMID:32741043; 1 more
- Atp6v1b2: (TS28, RNA in situ) PMID:15226823
- Atp8a1: (TS28, knock-in reporter)
- Atp9a: (TS28, RNA in situ) PMID:11015572
- Atxn7: (TS28, immunohistochemistry) PMID:12039035
- Axl: (TS28, knock-in reporter)
- B3galt2: (TS28, knock-in reporter)
- B3galt5: (TS28, knock-in reporter)
- Barhl2: (TS27, RNA in situ) PMID:14998930; (TS28, immunohistochemistry) PMID:14998930; 1 more
- Bbox1: (TS28, RNA in situ) PMID:31609468; (TS28, immunohistochemistry) PMID:31609468; 1 more
- Bcl2: (TS27, immunohistochemistry) PMID:8030757; (TS28, immunohistochemistry) PMID:8030757
- Bhlhe22: (TS28, RNA in situ) PMID:24148613
- Brsk2: (TS28, RNA in situ) PMID:15226823
- Bsg: (TS28, immunohistochemistry) PMID:15037112; (TS28, RNA in situ) PMID:9572580
- Bsn: (TS28, RNA in situ) PMID:15226823
- C1qtnf4: (TS28, RNA in situ) PMID:15226823
- C1qtnf5: (TS28, immunohistochemistry) PMID:17122142
- Cacna1c: (TS28, knock-in reporter)
- Cacna1d (calcium channel, voltage-dependent, L type, alpha 1D subunit): (TS26, RNA in situ) PMID:19959638; (TS28, RNA in situ) PMID:19959638
- Cacnb2: (TS28, RNA in situ) PMID:15226823
- Cacng3: (TS28, knock-in reporter)
- Cacng4: (TS28, knock-in reporter)
- Cadm3: (TS28, knock-in reporter) PMID:19036974
- Cadps: (TS28, RNA in situ) PMID:15226823
- Calb1: (TS27, immunohistochemistry) PMID:18084773; (TS28, immunohistochemistry) PMID:23714736; 6 more
- Calb2: (TS28, immunohistochemistry) PMID:19662096; (TS28, immunohistochemistry) PMID:22222602; 1 more
- Camk1: (TS27, RNA in situ) PMID:31609468; (TS28, RNA in situ) PMID:31609468
- Camk2d: (TS28, RNA in situ) PMID:15226823
- Capn15: (TS27, knock-in reporter) PMID:32885237
- Capn7: (TS28, knock-in reporter)
- Cartpt: (TS28, immunohistochemistry) PMID:23045641
- Casp3: (TS24, immunohistochemistry) PMID:19805139; (TS27, immunohistochemistry) PMID:19805139; 3 more
- Cbfa2t3: (TS27, RNA in situ) PMID:19618476
- Ccm2: (TS28, RNA in situ) PMID:16455310
- Ccnd1: (TS28, RNA in situ) PMID:15226823
- Ccni: (TS28, RNA in situ) PMID:15226823
- Cdc42: (TS27, immunohistochemistry) PMID:17653061; (TS28, immunohistochemistry) PMID:17653061
- Cdh1: (TS28, RNA in situ) PMID:12126948
- Cdh2: (TS28, RNA in situ) PMID:12126948
- Cdh20: (TS28, RNA in situ) PMID:10433813; (TS27, RNA in situ) PMID:10433813
- Cdkn1b: (TS27, immunohistochemistry) PMID:16012758
- Cds2: (TS28, RNA in situ) PMID:16023307; (TS25, RNA in situ) PMID:9889000
- Celf4: (TS28, immunohistochemistry) PMID:23932931; (TS27, immunohistochemistry) PMID:23932931; 1 more
- Celsr2: (TS28, knock-in reporter)
- Cep164: (TS28, knock-in reporter) PMID:31990917; (TS27, knock-in reporter) PMID:31990917
- Cerkl: (TS28, immunohistochemistry) PMID:23142158
- Cfap144: (TS28, RNA in situ) PMID:30279523
- Cfap161: (TS28, RNA in situ) PMID:34172766
- Chat: (TS27, immunohistochemistry) PMID:22407321; (TS28, immunohistochemistry) PMID:31609468; 1 more
- Chd7: (TS26, immunohistochemistry) PMID:36343670; (TS28, immunohistochemistry) PMID:36343670; 1 more
- Chpt1: (TS28, RNA in situ) PMID:31609468; (TS27, RNA in situ) PMID:31609468
- Chrnb3: (TS28, RNA in situ) PMID:15226823
- Clip3: (TS28, RNA in situ) PMID:15226823
- Cntn1 (contactin 1): (TS27, immunohistochemistry) PMID:17722031; (TS28, immunohistochemistry) PMID:17722031; 1 more
- Cntn2: (TS26, immunohistochemistry) PMID:17722031; (TS28, immunohistochemistry) PMID:17722031; 1 more
- Col2a1: (TS26, RNA in situ) PMID:9112989
- Copg2os2: (TS28, RNA in situ) PMID:17444492
- Cplx1: (TS27, RNA in situ) PMID:15226823; (TS28, RNA in situ) PMID:15226823
- Cplx2 (complexin 2): (TS28, RNA in situ) PMID:15226823
- Crhbp: (TS28, RNA in situ) PMID:15226823
- Crxos: (TS28, RNA in situ) PMID:15703187
- Cspg4: (TS27, RNA in situ) PMID:31609468; (TS28, knock-in reporter) PMID:31609468; 1 more
- Ctnnb1: (TS28, immunohistochemistry) PMID:12422411; (TS27, immunohistochemistry) PMID:12422411
- Ctsd: (TS27, RNA in situ) PMID:21648018
- Cxcl14: (TS27, RNA in situ) PMID:23727298
- Cxcr4: (TS25, RNA in situ) PMID:38095299; (TS21, RNA in situ) PMID:12805300; 1 more
- Cyp11a1: (TS26, immunohistochemistry) PMID:14576192
- Cyp1b1: (TS25, immunohistochemistry) PMID:17325023; (TS28, immunohistochemistry) PMID:17325023; 2 more
- Cyp26b1: (TS27, RNA in situ) PMID:21148184
- Cyp46a1: (TS28, immunohistochemistry) PMID:18241055
- Cyp7b1: (TS28, RNA in situ) PMID:31609468
- Dab1: (TS28, RNA in situ) PMID:29361558
- Dact1: (TS27, knock-in reporter) PMID:24681206; (TS28, knock-in reporter) PMID:24681206
- Dbn1: (TS27, RNA in situ) PMID:31609468; (TS28, immunohistochemistry) PMID:31609468; 2 more
- Dcc: (TS26, RNA in situ) PMID:10843775; (TS23, immunohistochemistry) PMID:30905607; 3 more
- Dclk1: (TS22, immunohistochemistry) PMID:11124993
- Dcx: (TS26, immunohistochemistry) PMID:36131367
- Ddah1: (TS28, RNA in situ) PMID:15226823
- Diras2 (DIRAS family, GTP-binding RAS-like 2): (TS28, RNA in situ) PMID:15226823
- Dkk3: (TS28, RNA in situ) PMID:10570958
- Dll4: (TS28, knock-in reporter) PMID:15923152
- Dlx1 (distal-less homeobox 1): (TS27, RNA in situ) PMID:14769946; (TS28, RNA in situ) PMID:14769946
- Dlx2: (TS28, immunohistochemistry) PMID:21875655; (TS27, RNA in situ) PMID:14769946; 1 more
- Dlx5 (distal-less homeobox 5): (TS28, RNA in situ) PMID:14769946; (TS27, RNA in situ) PMID:14769946
- Dmrtb1: (TS26, RNA in situ) PMID:41630050
- Dock3: (TS28, immunohistochemistry) PMID:23641686
- Dpysl3: (TS28, RNA in situ) PMID:15226823
- Dpysl4: (TS28, RNA in situ) PMID:15226823
- Dtna: (TS28, RNA in situ) PMID:15226823
- Ebf1: (TS28, immunohistochemistry) PMID:8756438; (TS27, immunohistochemistry) PMID:8756438; 1 more
- Ebf3: (TS28, RNA in situ) PMID:17444492
- Ece1: (TS28, RNA in situ) PMID:15226823
- Ehd1: (TS28, immunohistochemistry) PMID:10395801
- Elavl3: (TS28, immunohistochemistry) PMID:19544586
- Elavl4: (TS28, immunohistochemistry) PMID:19544586
- Elmod1: (TS27, RNA in situ) PMID:22558334; (TS28, RNA in situ) PMID:22558334
- Elovl4: (TS28, RNA in situ) PMID:12847421
- Eml2: (TS28, RNA in situ) PMID:31609468; (TS27, RNA in situ) PMID:31609468
- Endod1 (endonuclease domain containing 1): (TS28, RNA in situ) PMID:15226823
- Eno1: (TS28, RNA in situ) PMID:15226823
- Ephb2: (TS27, immunohistochemistry) PMID:8689685
- Eppk1: (TS28, immunohistochemistry) PMID:20151282
- Erc1: (TS27, RNA in situ) PMID:31609468; (TS28, RNA in situ) PMID:31609468
- Esrra: (TS28, knock-in reporter)
- Esyt2: (TS28, RNA in situ) PMID:31609468; (TS27, RNA in situ) PMID:31609468; 1 more
- Fam163a: (TS28, RNA in situ) PMID:22407321
- Fat3: (TS28, RNA in situ) PMID:17131403; (TS27, RNA in situ) PMID:17131403
- Fgf15: (TS28, RNA in situ) PMID:15465490
- Fgf3 (fibroblast growth factor 3): (TS28, RNA in situ) PMID:31609468; (TS28, RNA in situ) PMID:15226823; 1 more
- Fjx1: (TS22, RNA in situ) PMID:16145673
- Fmnl3: (TS28, knock-in reporter) PMID:31609468; (TS28, immunohistochemistry) PMID:31609468; 2 more
- Foxk1: (TS28, immunohistochemistry) PMID:23714736; (TS27, immunohistochemistry) PMID:23714736
- Frem3: (TS28, immunohistochemistry) PMID:17462874
- Fzd1: (TS28, knock-in reporter)
- Gap43: (TS28, RNA in situ) PMID:17444492
- Gatad1 (GATA zinc finger domain containing 1): (TS28, RNA in situ) PMID:12062807; (TS27, RNA in situ) PMID:12062807
- Gba1: (TS27, RNA in situ) PMID:11749048
- Gba2: (TS28, RNA in situ) PMID:15226823
- Gfap: (TS27, RNA in situ) PMID:1723659; (TS27, immunohistochemistry) PMID:1723659; 3 more
- Glra3: (TS28, knock-in reporter)
- Glul: (TS28, immunohistochemistry) PMID:20151282
- Gm14290: (TS28, RNA in situ) PMID:15226823
- Gnao1: (TS28, RNA in situ) PMID:15226823
- Golga2: (TS28, immunohistochemistry) PMID:23386608
- Got2: (TS28, RNA in situ) PMID:15226823
- Gphn: (TS28, RNA in situ) PMID:15226823
- Gpr19: (TS28, knock-in reporter)
- Gpr3: (TS28, knock-in reporter)
- Gpr37: (TS28, knock-in reporter)
- Gpsm2 (G-protein signalling modulator 2 (AGS3-like, C. elegans)): (TS27, immunohistochemistry) PMID:19122831; (TS28, immunohistochemistry) PMID:19122831; 2 more
- Gria1: (TS27, RNA in situ) PMID:9051806; (TS28, RNA in situ) PMID:9051806
- Gria2: (TS28, RNA in situ) PMID:9051806
- Gria3: (TS27, RNA in situ) PMID:9051806; (TS28, RNA in situ) PMID:9051806
- Gria4: (TS28, RNA in situ) PMID:9051806; (TS27, RNA in situ) PMID:9051806
- Grik1: (TS28, RNA in situ) PMID:9051806
- Grik2: (TS28, RNA in situ) PMID:9051806
- Grik3: (TS27, RNA in situ) PMID:9051806; (TS28, RNA in situ) PMID:9051806
- Grik4: (TS28, RNA in situ) PMID:9051806
- Grik5: (TS28, RNA in situ) PMID:9051806; (TS28, knock-in reporter)
- Grin2d: (TS28, immunohistochemistry) PMID:23641686
- Grk5: (TS28, knock-in reporter)
- Grm1: (TS28, knock-in reporter)
- Grm7: (TS28, knock-in reporter)
- Grm8: (TS27, RNA in situ) PMID:7722646; (TS28, RNA in situ) PMID:7722646
- Gsk3b: (TS28, knock-in reporter)
- Gtf2ird1 (general transcription factor II I repeat domain-containing 1): (TS27, knock-in reporter) PMID:17239664; (TS28, knock-in reporter) PMID:17239664
- Hcar1: (TS28, immunohistochemistry) PMID:34208876
- Hdac1: (TS28, immunohistochemistry) PMID:30179675
- Hdac2: (TS28, immunohistochemistry) PMID:30179675
- Hdac3: (TS28, immunohistochemistry) PMID:30179675
- Hdac8: (TS28, immunohistochemistry) PMID:30179675
- Hdgf (heparin binding growth factor): (TS28, immunohistochemistry) PMID:18570251
- Hectd1: (TS28, knock-in reporter) PMID:31301385
- Hephl1: (TS28, immunohistochemistry) PMID:20685892
- Hes6: (TS28, RNA in situ) PMID:10851137; (TS27, RNA in situ) PMID:10851137
- Hgs: (TS28, RNA in situ) PMID:15226823
- Hhip: (TS23, RNA in situ) PMID:34353359
- Hmga1: (TS27, immunohistochemistry) PMID:31609468; (TS28, immunohistochemistry) PMID:31609468; 3 more
- Hmgn1: (TS27, immunohistochemistry) PMID:18502697
- Hmgn2 (high mobility group nucleosomal binding domain 2): (TS28, immunohistochemistry) PMID:18502697
- Hmgn3: (TS27, immunohistochemistry) PMID:18502697; (TS28, immunohistochemistry) PMID:18502697
- Hmx1: (TS28, RNA in situ) PMID:18423520
- Hpcal1: (TS28, RNA in situ) PMID:15226823
- Hsp90aa1: (TS26, RNA in situ) PMID:8974842; (TS28, RNA in situ) PMID:8974842
- Hsp90ab1: (TS28, RNA in situ) PMID:15226823
- Hspa8: (TS28, RNA in situ) PMID:8974842
- Ihh: (TS28, knock-in reporter) PMID:35765931
- Irx6: (TS28, knock-in reporter) PMID:23172916; (TS27, knock-in reporter) PMID:23172916
- Isl1: (TS27, immunohistochemistry) PMID:16815098; (TS27, immunohistochemistry) PMID:19616129; 11 more
- Isl2 (insulin related protein 2 (islet 2)): (TS26, immunohistochemistry) PMID:29761490; (TS23, immunohistochemistry) PMID:10862153; 2 more
- Islr: (TS28, RNA in situ) PMID:10512678
- Islr2: (TS28, RNA in situ) PMID:15226823; (TS28, RNA in situ) PMID:22407321
- Itga4: (TS28, RNA in situ) PMID:22407321; (TS28, immunohistochemistry) PMID:22407321
- Jam2: (TS28, RNA in situ) PMID:31786787; (TS28, RNA in situ) PMID:30995485
- Kars1: (TS27, RNA in situ) PMID:31609468; (TS28, RNA in situ) PMID:31609468; 1 more
- Kcnh5: (TS28, knock-in reporter)
- Kcnip3 (Kv channel interacting protein 3, calsenilin): (TS28, RNA in situ) PMID:11161465
- Kcnj14: (TS28, RNA in situ) PMID:15226823
- Kcnk7: (TS28, RNA in situ) PMID:10206991; (TS28, immunohistochemistry) PMID:10206991
- Kirrel1: (TS27, immunohistochemistry) PMID:18022324
- Kirrel3: (TS27, RNA in situ) PMID:18022324; (TS27, immunohistochemistry) PMID:18022324
- Kitl: (TS28, RNA in situ) PMID:15226823
- Klf16: (TS28, immunohistochemistry) PMID:27402841
- Kmt2a: (TS28, RNA in situ) PMID:15226823
- Krit1 (KRIT1, ankyrin repeat containing): (TS28, RNA in situ) PMID:16455310
- L1cam: (TS22, immunohistochemistry) PMID:9331350; (TS27, immunohistochemistry) PMID:17722031; 2 more
- Lama1: (TS27, RNA in situ) PMID:1725162
- Lamb1: (TS28, RNA in situ) PMID:1725162; (TS27, RNA in situ) PMID:1725162
- Lamc1: (TS27, RNA in situ) PMID:1725162
- Large1: (TS28, RNA in situ) PMID:15226823
- Lats2: (TS28, knock-in reporter)
- Ldb1: (TS28, RNA in situ) PMID:29650591
- Lhx6: (TS28, RNA in situ) PMID:24333658
- Lhx9: (TS28, RNA in situ) PMID:24333658
- Limk2: (TS28, immunohistochemistry) PMID:16399995
- Lingo3: (TS28, immunohistochemistry) PMID:38015636
- Lmbr1l: (TS28, knock-in reporter)
- Lmo4: (TS28, RNA in situ) PMID:15226823
- Lpcat1: (TS28, RT-PCR) PMID:20713727
- Maf1: (TS28, RNA in situ) PMID:15226823
- Map2: (TS28, RNA in situ) PMID:15226823
- Map3k5: (TS28, RNA in situ) PMID:16400028; (TS27, RNA in situ) PMID:16400028
- Mapk1: (TS28, immunohistochemistry) PMID:21576358
- Mapk3: (TS28, immunohistochemistry) PMID:21576358
- Mapkapk2 (MAP kinase-activated protein kinase 2): (TS28, knock-in reporter)
- Mbnl2: (TS28, RNA in situ) PMID:15226823
- Meg3: (TS28, RNA in situ) PMID:15226823
- Megf10: (TS28, RNA in situ) PMID:22407321; (TS27, immunohistochemistry) PMID:22407321; 1 more
- Megf11: (TS28, knock-in reporter) PMID:22407321; (TS28, RNA in situ) PMID:22407321
- Megf9: (TS27, immunohistochemistry) PMID:16981854
- Meis2 (Meis homeobox 2): (TS28, immunohistochemistry) PMID:17729288; (TS25, immunohistochemistry) PMID:17729288
- Mgarp: (TS28, RNA in situ) PMID:15226823
- Miat: (TS28, RNA in situ) PMID:15226823; (TS28, RNA in situ) PMID:20459797
- Mir182: (TS28, RNA in situ) PMID:17597072
- Mir183 (microRNA 183): (TS28, RNA in situ) PMID:17597072
- Mir204: (TS28, RT-PCR) PMID:19933188
- Mir210: (TS28, RT-PCR) PMID:19933188
- Mir211: (TS28, RT-PCR) PMID:19933188
- Mir30b: (TS27, RNA in situ) PMID:33898453
- Mir96: (TS28, RNA in situ) PMID:17597072
- Mirc35hg: (TS28, knock-in reporter) PMID:23341629
- Mirlet7d (microRNA let7d): (TS27, RNA in situ) PMID:31653921
- Mknk2: (TS28, RNA in situ) PMID:15226823
- Mllt11: (TS26, knock-in reporter) PMID:36131367
- Mmp15: (TS28, RNA in situ) PMID:31609468
- Mmp16: (TS28, knock-in reporter)
- Mmp17: (TS28, knock-in reporter); (TS27, knock-in reporter) PMID:28926609
- Mogs: (TS28, knock-in reporter) PMID:31609468; (TS28, RNA in situ) PMID:31609468
- Mpp1: (TS28, RNA in situ) PMID:17584769
- Mtmr2: (TS28, knock-in reporter)
- Myo9a: (TS28, RNA in situ) PMID:10409426
- Nav3: (TS28, RNA in situ) PMID:15226823
- Ncam1: (TS22, immunohistochemistry) PMID:9331350
- Ndn: (TS28, RNA in situ) PMID:15226823
- Ndp: (TS28, RNA in situ) PMID:8789439
- Ndrg4: (TS28, RNA in situ) PMID:15226823
- Ndufs7: (TS28, knock-in reporter) PMID:31609468; (TS28, RNA in situ) PMID:31609468; 1 more
- Nefh: (TS28, immunohistochemistry) PMID:23045641; (TS28, immunohistochemistry) PMID:31609468
- Nefl: (TS28, RNA in situ) PMID:17444492; (TS27, RNA in situ) PMID:17444492; 1 more
- Nefm: (TS28, RNA in situ) PMID:17444492; (TS28, immunohistochemistry) PMID:19662096
- Neo1: (TS25, RNA in situ) PMID:10843775; (TS24, RNA in situ) PMID:10843775; 1 more
- Nes: (TS28, immunohistochemistry) PMID:19544586
- Nhlh1: (TS26, knock-in reporter) PMID:17004922; (TS28, knock-in reporter) PMID:17004922
- Nhlh2: (TS28, knock-in reporter) PMID:17004922
- Nkain1 (Na+/K+ transporting ATPase interacting 1): (TS28, RNA in situ) PMID:15226823
- Nmnat1: (TS28, RNA in situ) PMID:30166529; (TS27, RNA in situ) PMID:30166529
- Nnat: (TS28, immunohistochemistry) PMID:28038958
- Nr1d1: (TS28, immunohistochemistry) PMID:21408158
- Nr2e3: (TS28, immunohistochemistry) PMID:21408158
- Nradd: (TS27, immunohistochemistry) PMID:19407813
- Nrf1: (TS28, knock-in reporter) PMID:30333037
- Nrip3: (TS28, RNA in situ) PMID:22407321
- Nrl: (TS28, RNA in situ) PMID:15226823
- Nrn1: (TS28, RNA in situ) PMID:18265009
- Nrxn3: (TS22, RNA in situ) PMID:23293286
- Numb: (TS27, immunohistochemistry) PMID:19122831
- Nutf2: (TS28, RNA in situ) PMID:15226823
- Olig2: (TS27, immunohistochemistry) PMID:16815098; (TS28, immunohistochemistry) PMID:16815098
- Onecut1: (TS28, immunohistochemistry) PMID:21830221; (TS27, immunohistochemistry) PMID:21830221
- Onecut2: (TS27, immunohistochemistry) PMID:21830221; (TS28, immunohistochemistry) PMID:21830221
- Opa1: (TS27, immunohistochemistry) PMID:15161824; (TS28, immunohistochemistry) PMID:15161824
- Opa3: (TS28, immunohistochemistry) PMID:21613372
- Optn (optineurin): (TS28, immunohistochemistry) PMID:16569640; (TS28, immunohistochemistry) PMID:15607428
- Ostf1: (TS28, knock-in reporter) PMID:28936620
- Otx2os1: (TS28, RNA in situ) PMID:15703187
- Palm: (TS28, immunohistochemistry) PMID:15969763
- Pappa: (TS28, RNA in situ) PMID:22407321
- Parp1: (TS28, immunohistochemistry) PMID:21705688
- Pax2: (TS26, immunohistochemistry) PMID:36131367
- Pax6: (TS28, immunohistochemistry) PMID:16765103; (TS28, immunohistochemistry) PMID:27402841; 15 more
- Pcdh1: (TS28, RNA in situ) PMID:18729229
- Pcdhb22: (TS28, immunohistochemistry) PMID:18279309
- Pdcd1: (TS28, immunohistochemistry) PMID:19420345
- Pdcd10: (TS28, RNA in situ) PMID:16455310
- Pde11a: (TS28, immunohistochemistry) PMID:33127481
- Pde1b: (TS28, knock-in reporter)
- Pgam2: (TS28, RNA in situ) PMID:31786787
- Pgrmc2: (TS28, RNA in situ) PMID:15226823
- Phf24: (TS28, RNA in situ) PMID:31609468; (TS27, RNA in situ) PMID:31609468
- Phyhipl: (TS28, RNA in situ) PMID:15226823
- Pirt: (TS21, RNA in situ) PMID:16139508
- Plag1: (TS28, RNA in situ) PMID:16193498
- Plagl1: (TS28, RNA in situ) PMID:16193498
- Plagl2: (TS28, RNA in situ) PMID:16193498
- Plch1: (TS28, RNA in situ) PMID:15226823
- Plk5: (TS28, RNA in situ) PMID:15226823
- Plxna1: (TS28, RNA in situ) PMID:11241833
- Plxna2: (TS28, RNA in situ) PMID:11241833
- Plxna3 (plexin A3): (TS28, RNA in situ) PMID:11241833
- Pou3f1: (TS27, immunohistochemistry) PMID:15893976
- Pou3f2: (TS28, immunohistochemistry) PMID:15893976; (TS28, RNA in situ) PMID:15893976; 2 more
- Pou4f1: (TS25, immunohistochemistry) PMID:38095299; (TS21, immunohistochemistry) PMID:21771810; 27 more
- Pou4f2: (TS27, knock-in reporter) PMID:27532212; (TS27, knock-in reporter) PMID:32741043; 25 more
- Pou4f3: (TS27, immunohistochemistry) PMID:9630743; (TS21, immunohistochemistry) PMID:21771810; 4 more
- Pou6f2: (TS28, immunohistochemistry) PMID:29370175
- Ppm1f: (TS28, knock-in reporter)
- Ppm1g: (TS28, knock-in reporter)
- Ppp1r1c: (TS21, RNA in situ) PMID:16139508
- Prdm8: (TS27, immunohistochemistry) PMID:19616129
- Prickle1: (TS28, RNA in situ) PMID:23420014; (TS28, knock-in reporter) PMID:23420014
- Prkca: (TS28, immunohistochemistry) PMID:20151282
- Prkdc: (TS28, RNA in situ) PMID:15226823
- Prss56: (TS28, RNA in situ) PMID:21397065
- Psap (prosaposin): (TS28, immunohistochemistry) PMID:15469878
- Psmd11: (TS28, RNA in situ) PMID:15226823
- Psmd2: (TS28, RNA in situ) PMID:15226823
- Ptch1: (TS23, RNA in situ) PMID:34353359
- Ptn: (TS27, RNA in situ) PMID:30825522
- Ptp4a3: (TS28, RNA in situ) PMID:15226823
- Ptpn11 (protein tyrosine phosphatase, non-receptor type 11): (TS28, immunohistochemistry) PMID:21576358
- Ptprc: (TS28, immunohistochemistry) PMID:30929925
- Ptprz1: (TS28, RNA in situ) PMID:17722031; (TS27, immunohistochemistry) PMID:17722031; 4 more
- Rab11fip3: (TS27, RNA in situ) PMID:17089410; (TS28, RNA in situ) PMID:17089410
- Rab11fip4: (TS27, RNA in situ) PMID:17089410; (TS28, RNA in situ) PMID:17089410
- Rac1: (TS27, immunohistochemistry) PMID:17653061
- Rad9a: (TS27, RNA in situ) PMID:31609468; (TS28, knock-in reporter) PMID:31609468
- Rai14: (TS28, immunohistochemistry) PMID:11042181
- Ranbp2: (TS28, immunohistochemistry) PMID:31427429
- Rangrf: (TS28, RNA in situ) PMID:15226823
- Rb1: (TS23, RNA in situ) PMID:9150384; (TS26, RNA in situ) PMID:15939381; 6 more
- Rbfox1: (TS27, RNA in situ) PMID:16033648
- Rbfox3: (TS28, immunohistochemistry) PMID:1483388; (TS28, immunohistochemistry) PMID:25218043; 2 more
- Rbl1: (TS28, immunohistochemistry) PMID:15939381; (TS27, immunohistochemistry) PMID:15939381
- Rbl2: (TS28, immunohistochemistry) PMID:15939381; (TS27, immunohistochemistry) PMID:15939381
- Rbpms: (TS28, immunohistochemistry) PMID:29370175; (TS28, immunohistochemistry) PMID:28465207; 5 more
- Reln: (TS27, RNA in situ) PMID:9182958
- Rere: (TS28, immunohistochemistry) PMID:33742727
- Ret: (TS28, RNA in situ) PMID:8306871
- Rfx7: (TS28, RNA in situ) PMID:15496829
- Rgma: (TS28, RNA in situ) PMID:17942375
- Rgmb: (TS28, RNA in situ) PMID:17942375; (TS22, immunohistochemistry) PMID:14985445
- Rgs4: (TS28, knock-in reporter)
- Rhbdd2 (rhomboid domain containing 2): (TS27, immunohistochemistry) PMID:23386608; (TS28, immunohistochemistry) PMID:23386608; 1 more
- Rhoa: (TS27, immunohistochemistry) PMID:17653061; (TS28, immunohistochemistry) PMID:17653061
- Rit2: (TS28, RT-PCR) PMID:23805044; (TS28, immunohistochemistry) PMID:23805044; 3 more
- Rlim: (TS28, RNA in situ) PMID:29650591; (TS24, RNA in situ) PMID:29650591; 2 more
- Rmdn3: (TS27, immunohistochemistry) PMID:18084773; (TS28, immunohistochemistry) PMID:18084773
- Rnf38: (TS28, knock-in reporter) PMID:31609468; (TS28, RNA in situ) PMID:31609468; 1 more
- Rnu11: (TS28, RNA in situ) PMID:25492806; (TS27, RNA in situ) PMID:25492806
- Rnu12: (TS26, RNA in situ) PMID:25492806; (TS28, RNA in situ) PMID:25492806; 1 more
- Rnu4atac: (TS27, RNA in situ) PMID:25492806; (TS26, RNA in situ) PMID:25492806; 1 more
- Rnu6atac: (TS28, RNA in situ) PMID:25492806; (TS26, RNA in situ) PMID:25492806
- Robo1: (TS24, immunohistochemistry) PMID:19782674; (TS24, RNA in situ) PMID:19782674
- Robo2: (TS24, RNA in situ) PMID:19782674; (TS24, immunohistochemistry) PMID:19782674
- Rora: (TS28, immunohistochemistry) PMID:14966198; (TS28, immunohistochemistry) PMID:19014374; 1 more
- Rorb: (TS28, RNA in situ) PMID:28288836; (TS28, RNA in situ) PMID:14966198
- Rpl7l1: (TS27, RNA in situ) PMID:31609468; (TS28, knock-in reporter) PMID:31609468
- Rtca: (TS28, knock-in reporter) PMID:25961792
- Rtn1: (TS28, RNA in situ) PMID:15226823
- Rundc3a: (TS27, RNA in situ) PMID:31609468; (TS28, RNA in situ) PMID:31609468
- Runx1t1: (TS27, RNA in situ) PMID:19618476
- Safb: (TS27, RNA in situ) PMID:16033648
- Sall1: (TS28, knock-in reporter) PMID:30929925
- Scaper: (TS28, immunohistochemistry) PMID:28794130
- Scarb2: (TS28, RNA in situ) PMID:15226823
- Sdc2: (TS28, RNA in situ) PMID:22407321; (TS28, immunohistochemistry) PMID:22407321
- Sema5a: (TS28, knock-in reporter)
- Sema6a: (TS28, RNA in situ) PMID:9204478; (TS27, RNA in situ) PMID:9204478
- Sema6c: (TS28, knock-in reporter)
- Sema7a: (TS28, RNA in situ) PMID:22407321
- Septin5: (TS28, RNA in situ) PMID:15226823
- Sez6: (TS28, immunohistochemistry) PMID:19662096
- Sgo1: (TS28, immunohistochemistry) PMID:28465207
- Shh: (TS28, RNA in situ) PMID:9053312; (TS28, immunohistochemistry) PMID:9053312; 3 more
- Shisal1: (TS28, RNA in situ) PMID:15226823
- Shtn1: (TS28, immunohistochemistry) PMID:38935030
- Sirpa: (TS27, RNA in situ) PMID:31609468; (TS28, RNA in situ) PMID:31609468
- Six3os1: (TS28, RNA in situ) PMID:15703187
- Six6: (TS28, RNA in situ) PMID:10381579
- Slc16a1: (TS27, immunohistochemistry) PMID:15037112; (TS28, immunohistochemistry) PMID:15037112
- Slc1a3: (TS28, RNA in situ) PMID:15085178
- Slc22a12: (TS28, knock-in reporter)
- Slc25a5: (TS28, RNA in situ) PMID:15226823
- Slc3a2: (TS28, immunohistochemistry) PMID:31396687
- Slc40a1 (solute carrier family 40 (iron-regulated transporter), member 1): (TS28, knock-in reporter)
- Slc6a11: (TS28, knock-in reporter)
- Slc6a13: (TS28, immunohistochemistry) PMID:38015636
- Slc7a11 (solute carrier family 7 (cationic amino acid transporter, y+ system), member 11): (TS28, immunohistochemistry) PMID:31396687
- Slc7a14: (TS28, immunohistochemistry) PMID:35394837
- Slc7a8: (TS28, knock-in reporter)
- Slc9a6 (solute carrier family 9 (sodium/hydrogen exchanger), member 6): (TS28, knock-in reporter)
- Slit1: (TS21, RNA in situ) PMID:10864954; (TS24, RNA in situ) PMID:10864954
- Slit2: (TS24, RNA in situ) PMID:10864954; (TS21, RNA in situ) PMID:10864954
- Slu7 (SLU7 splicing factor homolog (S. cerevisiae)): (TS28, RNA in situ) PMID:17804646
- Smim48 (small integral membrane protein 48): (TS28, RNA in situ) PMID:15226823
- Snap25: (TS28, RNA in situ) PMID:15226823
- Sncb: (TS28, RNA in situ) PMID:15226823
- Sncg (synuclein, gamma): (TS24, RNA in situ) PMID:35988153; (TS24, immunohistochemistry) PMID:35988153
- Sorcs1: (TS28, RNA in situ) PMID:11201086
- Sort1: (TS27, immunohistochemistry) PMID:19407813
- Sox2: (TS26, immunohistochemistry) PMID:36131367; (TS26, immunohistochemistry) PMID:22411557
- Sp1: (TS26, immunohistochemistry) PMID:14576192
- Sp4: (TS26, immunohistochemistry) PMID:14576192
- Spag5 (sperm associated antigen 5): (TS28, RNA in situ) PMID:23351521
- Sparcl1: (TS28, RNA in situ) PMID:15226823
- Spata7 (spermatogenesis associated 7): (TS28, RNA in situ) PMID:19268277; (TS28, immunohistochemistry) PMID:19268277
- Sphkap: (TS28, RNA in situ) PMID:15226823
- Spp1: (TS28, immunohistochemistry) PMID:31609468; (TS28, immunohistochemistry) PMID:23045641
- Srgap1: (TS24, RNA in situ) PMID:19137586; (TS22, RNA in situ) PMID:19137586; 1 more
- Srgap2: (TS24, RNA in situ) PMID:19137586; (TS23, RNA in situ) PMID:11672528; 2 more
- Srgap3: (TS24, RNA in situ) PMID:19137586; (TS21, RNA in situ) PMID:19137586; 1 more
- Stk25: (TS28, RNA in situ) PMID:15226823
- Stk35: (TS28, RNA in situ) PMID:29970477
- Stmp1: (TS27, RNA in situ) PMID:36368158; (TS28, RNA in situ) PMID:36368158
- Stx1a: (TS28, immunohistochemistry) PMID:10433813; (TS28, immunohistochemistry) PMID:23932931; 2 more
- Syndig1l (synapse differentiation inducing 1 like): (TS28, RNA in situ) PMID:22407321
- Synpo: (TS21, RNA in situ) PMID:16139508
- Syt1: (TS28, RNA in situ) PMID:15226823
- Taf6: (TS28, knock-in reporter) PMID:31609468; (TS28, RNA in situ) PMID:31609468
- Tbccd1: (TS28, RNA in situ) PMID:31609468; (TS27, RNA in situ) PMID:31609468
- Tbr1: (TS28, RNA in situ) PMID:30995485; (TS28, immunohistochemistry) PMID:30995485; 1 more
- Tbx2: (TS28, RNA in situ) PMID:11726608
- Tbx3: (TS27, RNA in situ) PMID:37126314; (TS28, knock-in reporter) PMID:37126314; 2 more
- Tbx5: (TS22, RNA in situ) PMID:11726608
- Tenm3: (TS27, RNA in situ) PMID:17803360
- Tfap2b (transcription factor AP-2 beta): (TS28, RNA in situ) PMID:17444492; (TS27, immunohistochemistry) PMID:22411557
- Tfap2c: (TS27, immunohistochemistry) PMID:22411557; (TS28, immunohistochemistry) PMID:22411557
- Tfdp1: (TS28, RNA in situ) PMID:9376316
- Tgfbr1: (TS28, knock-in reporter)
- Thbs4: (TS28, immunohistochemistry) PMID:17320079
- Thsd7b: (TS21, RNA in situ) PMID:16139508
- Thy1: (TS28, RNA in situ) PMID:15226823
- Tlcd2: (TS28, RNA in situ) PMID:15226823
- Tlr7: (TS24, immunohistochemistry) PMID:40521682
- Tm9sf1: (TS28, immunohistochemistry) PMID:38719197
- Tm9sf2: (TS28, immunohistochemistry) PMID:38719197
- Tm9sf3 (transmembrane 9 superfamily member 3): (TS28, immunohistochemistry) PMID:38719197
- Tm9sf4: (TS28, immunohistochemistry) PMID:38719197
- Tnmd: (TS28, RNA in situ) PMID:12714610
- Tox2: (TS28, RNA in situ) PMID:15496829
- Tpp1: (TS28, knock-in reporter)
- Tra2a: (TS28, RNA in situ) PMID:15226823
- Tra2b: (TS28, immunohistochemistry) PMID:23932931; (TS27, immunohistochemistry) PMID:23932931
- Trim2: (TS28, knock-in reporter) PMID:18687884; (TS28, RNA in situ) PMID:18687884
- Trpm1: (TS28, RT-PCR) PMID:19933188
- Trpm3: (TS28, RT-PCR) PMID:19933188
- Tuba1b: (TS28, RNA in situ) PMID:15226823
- Tuba4a: (TS28, RNA in situ) PMID:15226823
- Tubb3 (tubulin, beta 3 class III): (TS22, immunohistochemistry) PMID:18199774; (TS28, immunohistochemistry) PMID:20671280
- Tug1: (TS28, RNA in situ) PMID:15797018
- Ubash3b: (TS28, RNA in situ) PMID:15226823
- Ube2k: (TS28, RNA in situ) PMID:15226823
- Uchl1: (TS28, knock-in reporter)
- Unc5b: (TS28, RNA in situ) PMID:12351186
- Unc5c: (TS24, RNA in situ) PMID:30905607; (TS23, RNA in situ) PMID:30905607
- Vax2 (ventral anterior homeobox 2): (TS27, RNA in situ) PMID:11830578; (TS28, RNA in situ) PMID:10421837
- Vipr2: (TS28, RNA in situ) PMID:15226823
- Vsx2: (TS28, immunohistochemistry) PMID:7914735
- Whrn (whirlin): (TS28, RNA in situ) PMID:16434480
- Wt1: (TS26, immunohistochemistry) PMID:15716344
- Ybx1: (TS28, RNA in situ) PMID:15226823
- Ywhab: (TS28, RNA in situ) PMID:15226823
- Zbed4 (zinc finger, BED type containing 4): (TS27, immunohistochemistry) PMID:21850176; (TS28, immunohistochemistry) PMID:21850176
- Zdhhc2: (TS28, RNA in situ) PMID:15226823
- Zfp629: (TS28, RNA in situ) PMID:15226823
- Zfpl1: (TS28, RNA in situ) PMID:31609468; (TS27, RNA in situ) PMID:31609468
- Zic2: (TS24, immunohistochemistry) PMID:29761490; (TS24, immunohistochemistry) PMID:35988153; 5 more

Structure: retina ganglion cell layer
Identifier: EMAPA:35739
Parent terms: part of retina layer
